Organism: Homo sapiens
Source: Human Phenotype Ontology gene annotations

Genes with this phenotype in their diseases (2):
- IRF1 (interferon regulatory factor 1): immunodeficiency 117 (OMIM:620668, 2/2)
- TCF3 (transcription factor 3): agammaglobulinemia 8b, autosomal recessive (OMIM:619824, 1/1)

Phenotype: Increased effector memory CD8+ T cell proportion
An increased proportion of effector memory CD8-positive, alpha-beta T cells compared to the total number of T cells in the blood. These cells have the phenotype CCR7-negative, CD127-positive, CD45RA-negative, CD45RO-positive, and CD25-negative.
Identifier: HP:0410395
Synonyms: Increased proportion of effector memory CD8-positive T cells
Parent terms: is a Abnormal effector memory CD8+ T cell proportion; is a Increased memory CD8+ T cell proportion
